# aspartylglucosaminuria

Organism: Homo sapiens
Source: GenCC gene-disease validity submissions

Genes (1):
- AGA (aspartylglucosaminidase): definitive (autosomal recessive, ClinGen) PMID:1703489 PMID:1722323; strong (autosomal recessive, Genomics England PanelApp); strong (autosomal recessive, Labcorp Genetics (formerly Invitae)) PMID:1722323 PMID:7627186; definitive (autosomal recessive, Myriad Women's Health); 4 more

Identifier: MONDO:0008830
